Organism: Gallus gallus
Source: Gene Ontology annotations
Aspect: molecular function
Evidence codes: IBA biological aspect of ancestor; IEA electronic annotation; ISS sequence or structural similarity

Genes annotated directly (2):
- CBARP (CACN beta subunit associated regulatory protein): enables, IEA; IBA
- USP10 (ubiquitin specific peptidase 10): enables, ISS

Genes annotated directly: enables, IEA (54):
- ABCC8 (ATP binding cassette subfamily C member 8)
- ACTN2 (actinin alpha 2)
- ACTN4 (actinin, alpha 4)
- AKAP6 (A-kinase anchoring protein 6)
- AKAP9 (A-kinase anchoring protein 9)
- ANK2 (ankyrin 2)
- ATP1A1 (ATPase Na+/K+ transporting subunit alpha 1)
- ATP2A2 (ATPase sarcoplasmic/endoplasmic reticulum Ca2+ transporting 2)
- ATP2A3 (ATPase sarcoplasmic/endoplasmic reticulum Ca2+ transporting 3)
- BAG2 (BAG cochaperone 2)
- BAK1 (BCL2 antagonist/killer 1)
- CABP4 (calcium binding protein 4)
- CALM1 (calmodulin 1)
- CDH5 (cadherin 5)
- CHERP (calcium homeostasis endoplasmic reticulum protein)
- CTNNB1 (catenin beta 1)
- DLG1 (discs large MAGUK scaffold protein 1)
- DPP10 (dipeptidyl peptidase like 10)
- FGF13 (fibroblast growth factor 13)
- FMR1 (Fragile X messenger ribonucleoprotein 1)
- FYN (FYN proto-oncogene, Src family tyrosine kinase)
- GPD1L (glycerol-3-phosphate dehydrogenase 1 like)
- HOMER1 (homer scaffolding protein 1)
- HTT (huntingtin)
- ID2 (inhibitor of DNA binding 2, HLH protein)
- ITPR2 (inositol 1,4,5-trisphosphate receptor type 2)
- KCNB1 (potassium voltage-gated channel subfamily B member 1)
- KCNC1 (potassium voltage-gated channel subfamily C member 1)
- KCNG4 (potassium voltage-gated channel modifier subfamily G member 4)
- KCNIP2 (potassium voltage-gated channel interacting protein 2)
- KCNJ11 (potassium inwardly rectifying channel subfamily J member 11)
- KCNQ1 (potassium voltage-gated channel subfamily Q member 1)
- LOC395944 (voltage-gated sodium channel SNS)
- LRRK2 (leucine rich repeat kinase 2)
- MASTL (microtubule associated serine/threonine kinase like)
- MTOR (mechanistic target of rapamycin)
- NEDD4 (NEDD4 E3 ubiquitin protein ligase)
- PDE4D (phosphodiesterase 4D)
- PKD1 (polycystin 1, transient receptor potential channel interacting)
- PKD2L1 (polycystin 2 like 1, transient receptor potential cation channel)
- PLN (phospholamban)
- REM1 (RRAD and GEM like GTPase 1)
- RIMS3 (regulating synaptic membrane exocytosis 3)
- RIMS4 (regulating synaptic membrane exocytosis 4)
- SNTA1 (syntrophin alpha 1)
- SRC (SRC proto-oncogene, non-receptor tyrosine kinase)
- STAC (SH3 and cysteine rich domain)
- STK39 (serine/threonine kinase 39)
- TCAP (titin-cap)
- TMEM74
- YES1 (YES proto-oncogene 1, Src family tyrosine kinase)
- YWHAE (tyrosine 3-monooxygenase/tryptophan 5-monooxygenase activation protein epsilon)
- YWHAH (tyrosine 3-monooxygenase/tryptophan 5-monooxygenase activation protein eta)
- YWHAZ (tyrosine 3-monooxygenase/tryptophan 5-monooxygenase activation protein zeta)

Genes annotated directly: enables, IBA; IEA (12):
- CAV1 (caveolin 1)
- CAV3 (caveolin 3)
- FHL1 (four and a half LIM domains 1)
- GOPC (golgi associated PDZ and coiled-coil motif containing)
- HERPUD1 (homocysteine inducible ER protein with ubiquitin like domain 1)
- KCNE2 (potassium voltage-gated channel subfamily E regulatory subunit 2)
- KCNE4 (potassium voltage-gated channel subfamily E regulatory subunit 4)
- KCNE5 (potassium voltage-gated channel subfamily E regulatory subunit 5)
- LRRC52 (leucine rich repeat containing 52)
- LRRC55 (leucine rich repeat containing 55)
- RNF207 (ring finger protein 207)
- SCN4B (sodium voltage-gated channel beta subunit 4)

Genes annotated directly: enables, IBA (7):
ANK1 ANK3 KCNAB1 KCNAB2 KCNE1 KCNE3 LRRC26

GO term: transmembrane transporter binding
Binding to a transmembrane transporter, a protein or protein complex that enables the transfer of a substance, usually a specific substance or a group of related substances, from one side of a membrane to the other.
Identifier: GO:0044325
Parent terms: is a protein binding
